# positive regulation of excitatory postsynaptic membrane potential

Organism: Homo sapiens
Source: Harmonizome dataset GO Biological Process Annotations
Set type: biological process
Association: gene-biological process associations from curated gene annotations
Measurement: association by literature curation

Any process that enhances the establishment or increases the extent of the excitatory postsynaptic potential (EPSP) which is a temporary increase in postsynaptic potential due to the flow of positively charged ions into the postsynaptic cell. The flow of ions that causes an EPSP is an excitatory postsynaptic current (EPSC) and makes it easier for the neuron to fire an action potential. (Gene Ontology, GO_2000463)

Genes (19):
CUX2, DLG4, DRD4, GRIN1, NETO1, NLGN1, NLGN2, NLGN3, NRXN1, PRKCZ, PTEN, PTK2B, RELN, RIMS1, RIMS2, SHANK1, SHANK3, STX1A, STX1B

Link: http://amigo.geneontology.org/amigo/term/GO:2000463
